glycosphingolipid binding
Homo sapiens, Gene Ontology annotations

Binding to glycosphingolipid, a compound with residues of sphingoid and at least one monosaccharide.

Identifier: GO:0043208
Parent terms: is a sphingolipid binding; is a glycolipid binding
Child terms with annotated genes: ganglioside binding (5)
Aspect: molecular function
Evidence codes: IEA electronic annotation; TAS traceable author statement

Genes annotated directly (2):
- SELP (selectin P): enables, TAS PMID:7680663
- SELL (selectin L): enables, TAS PMID:7680663

Genes annotated directly: enables, IEA (5):
- IL2 (interleukin 2)
- LAMA1 (laminin subunit alpha 1)
- LAMB1 (laminin subunit beta 1)
- LYN (LYN proto-oncogene, Src family tyrosine kinase)
- PLEKHA8 (pleckstrin homology domain containing A8)

Further genes annotated to more specific terms (5):
- MAG (myelin associated glycoprotein)
- EPDR1 (ependymin related 1)
- RTN4R (reticulon 4 receptor)
- PSAP (prosaposin)
- CLIP3 (CAP-Gly domain containing linker protein 3)
